Gene list: PMC12697907-ADVS-12-e07451-s002.xlsx-ST11A-time-specific-MR-results-Unnamed_1_NR3C2
Species: Homo sapiens
Database: Harmonizome dataset Rummagene Transcription Factor Associations 2026
Study: PMC12697907
Set type: transcription factor
Association: gene-transcription factor associations from automated text-mining of biomedical literature
Measurement: association by text-mining

Genes (100):
- ABT1 (activator of basal transcription 1)
- ADAM15 (ADAM metallopeptidase domain 15)
- ADH5 (alcohol dehydrogenase 5 (class III), chi polypeptide)
- ADNP (activity dependent neuroprotector homeobox)
- ARL17B (ARF like GTPase 17B)
- ASRGL1 (asparaginase and isoaspartyl peptidase 1)
- BANF1 (barrier to autointegration nuclear assembly factor 1)
- BCAS4 (breast carcinoma amplified sequence 4)
- BORCS7 (BLOC-1 related complex subunit 7)
- BTN3A2 (butyrophilin subfamily 3 member A2)
- C10orf95 (chromosome 10 open reading frame 95)
- C9orf78 (chromosome 9 open reading frame 78)
- CALR (calreticulin)
- CCDC66 (coiled-coil domain containing 66)
- CD151 (CD151 molecule (Raph blood group))
- CDC42 (cell division cycle 42)
- CENPN (centromere protein N)
- COA8 (cytochrome c oxidase assembly factor 8)
- COG5 (component of oligomeric golgi complex 5)
- COX6B1 (cytochrome c oxidase subunit 6B1)
- CPNE1 (copine 1)
- CTSS (cathepsin S)
- CTSW (cathepsin W)
- DNPH1 (2'-deoxynucleoside 5'-phosphate N-hydrolase 1)
- EEF1AKMT2 (EEF1A lysine methyltransferase 2)
- EIF5A (eukaryotic translation initiation factor 5A)
- ELP5 (elongator acetyltransferase complex subunit 5)
- EPS8L2 (EPS8 signaling adaptor L2)
- EXOC3 (exocyst complex component 3)
- FADS1 (fatty acid desaturase 1)
- FAM241A (family with sequence similarity 241 member A)
- FIBP (FGF1 intracellular binding protein)
- FLYWCH2 (FLYWCH family member 2)
- FN3KRP (fructosamine 3 kinase related protein)
- GCDH (glutaryl-CoA dehydrogenase)
- GCSH (glycine cleavage system protein H)
- GDI2 (GDP dissociation inhibitor 2)
- GSTP1 (glutathione S-transferase pi 1)
- HLA-A (major histocompatibility complex, class I, A)
- HLA-B (major histocompatibility complex, class I, B)
- HLA-C (major histocompatibility complex, class I, C)
- HLA-DPA1 (major histocompatibility complex, class II, DP alpha 1)
- HLA-DQA2 (major histocompatibility complex, class II, DQ alpha 2)
- HLA-DQB1 (major histocompatibility complex, class II, DQ beta 1)
- HLA-DRB1 (major histocompatibility complex, class II, DR beta 1)
- HLA-DRB5 (major histocompatibility complex, class II, DR beta 5)
- HLA-E (major histocompatibility complex, class I, E)
- HOXB2 (homeobox B2)
- IFITM2 (interferon induced transmembrane protein 2)
- IFITM3 (interferon induced transmembrane protein 3)
- IGFLR1 (IGF like family receptor 1)
- IMMT (inner membrane mitochondrial protein)
- JAZF1 (JAZF zinc finger 1)
- KPNA4 (karyopherin subunit alpha 4)
- KYAT3 (kynurenine aminotransferase 3)
- MDM4 (MDM4 regulator of p53)
- MED8 (mediator complex subunit 8)
- MLF2 (myeloid leukemia factor 2)
- MMAB (metabolism of cobalamin associated B)
- MRI1 (methylthioribose-1-phosphate isomerase 1)
- MRPL34 (mitochondrial ribosomal protein L34)
- MRPS34 (mitochondrial ribosomal protein S34)
- MUTYH (mutY DNA glycosylase)
- NDUFAF8 (NADH:ubiquinone oxidoreductase complex assembly factor 8)
- NTPCR (nucleoside-triphosphatase, cancer-related)
- NUTF2 (nuclear transport factor 2)
- PADI4 (peptidyl arginine deiminase 4)
- PEX6 (peroxisomal biogenesis factor 6)
- PILRB (paired immunoglobin like type 2 receptor beta)
- POLR1H (RNA polymerase I subunit H)
- PRMT2 (protein arginine methyltransferase 2)
- PSMB5 (proteasome 20S subunit beta 5)
- RAB29 (RAB29, member RAS oncogene family)
- RAD51C (RAD51 paralog C)
- RHOD (ras homolog family member D)
- RNF5 (ring finger protein 5)
- SCGB3A1 (secretoglobin family 3A member 1)
- SESN1 (sestrin 1)
- SETD9 (SET domain containing 9)
- SLC25A26 (solute carrier family 25 member 26)
- SMC2 (structural maintenance of chromosomes 2)
- SNRPD2 (small nuclear ribonucleoprotein D2 polypeptide)
- SURF1 (SURF1 cytochrome c oxidase assembly factor)
- TAP2 (transporter 2, ATP binding cassette subfamily B member)
- TAPBP (TAP binding protein)
- TBCD (tubulin folding cofactor D)
- THEM4 (thioesterase superfamily member 4)
- TIMM10 (translocase of inner mitochondrial membrane 10)
- TLK1 (tousled like kinase 1)
- TMEM204 (transmembrane protein 204)
- TMEM45B (transmembrane protein 45B)
- TRAPPC2L (trafficking protein particle complex subunit 2L)
- UBXN6 (UBX domain protein 6)
- VAMP8 (vesicle associated membrane protein 8)
- VARS2 (valyl-tRNA synthetase 2, mitochondrial)
- XKR9 (XK related 9)
- YBEY (ybeY metalloendoribonuclease)
- ZFP57 (ZFP57 zinc finger protein)
- ZNF257 (zinc finger protein 257)
- ZNF880 (zinc finger protein 880)
